# DNA binding

Organism: Dictyostelium discoideum
Source: Gene Ontology annotations
Aspect: molecular function
Evidence codes: IBA biological aspect of ancestor; IDA direct assay; IEA electronic annotation; ISS sequence or structural similarity

Any molecular function by which a gene product interacts selectively and non-covalently with DNA (deoxyribonucleic acid).

Genes annotated directly (27):
- aif (apoptosis inducing factor): enables, ISS
- cotA (spore coat protein sp96): enables, ISS PMID:7713325
- cotB (spore coat protein SP70): enables, IDA (part of slug development involved in sorocarp development) PMID:7713325
- cotC (spore coat protein SP60): enables, ISS PMID:7713325
- CRTF (transcription factor): enables, IDA PMID:9716534
- DDB_G0271052 (CHR group protein): enables, IBA; IEA
- DDB_G0285205 (CHR group protein): enables, IBA; IEA
- DDB_G0288209 (T7-like mitochondrial DNA helicase): enables, IDA PMID:30563453; IEA
- DDB_G0289165 (hypothetical protein): enables, IDA PMID:28879231
- dstA (signal transducer and activator of transcription family protein): enables, IDA PMID:15053873; IDA PMID:9200609; IEA
- gbfA (G-box binding factor): enables, IDA PMID:8065317
- hcpA (HP1-like protein): enables, IDA PMID:17391056
- hcpB (HP1-like protein): enables, IDA PMID:17391056
- lig4 (BRCT domain-containing protein): enables, IEA; IBA; ISS PMID:16112620
- mgm101 (mitochondrial genome maintenance protein): enables, ISS; IBA
- mybA (myb domain-containing protein): enables, IDA PMID:1549373
- mybB (myb domain-containing protein): enables, ISS PMID:9620859
- mybD (myb domain-containing protein): enables, ISS PMID:16571632
- mybF (myb domain-containing protein): enables, ISS PMID:16571632
- mybG (myb domain-containing protein): enables, IEA; ISS PMID:16571632
- mybH (SWIRM domain-containing protein): enables, IEA; ISS PMID:16571632
- mybI (myb domain-containing protein): enables, ISS PMID:16571632
- mybJ (myb domain-containing protein): enables, IEA; ISS PMID:16571632
- nfyB (hypothetical protein): enables, ISS
- pms1 (MutL DNA mismatch repair protein): enables, ISS
- sun1 (SUN domain-containing protein 1): enables, IDA PMID:18266910
- wrky1 (hypothetical protein): enables, ISS PMID:15629062

Genes annotated directly: enables, IEA (182):
DDB_G0276867, DDB_G0284387, DDB_G0267240, pcna, DDB_G0267182, H2Av3, hbx10, ino80, hbx3, hbx11, DDB_G0294332, hbx5-1, DDB_G0282427, gtf2f1, dstC, srfC, DDB_G0279021, mybK, rpc19, mcm3, bzpJ, H2Av1, DDB_G0274841, dstB, DDB_G0293102,
DDB_G0267322, DDB_G0269374, helF, rrpB, rpmA, H3a, DDB_G0287447, DDB_G0267206, polA2, rpc1, rad4, hbx12, ku80, DDB_G0291872, DDB_G0292186, rfc3, DDB_G0277775, rfc4, ercc4, DDB_G0278367, blm, mcm5, DDB_G0280079, BRIP1, hbx8,
DDB_G0284227, mcm9, mcm2, lig1, repB, DDB_G0267244, rpa2, hbx9, repD, DDB_G0279661, DDB_G0267788, DDB_G0287073, mcm6, DDB_G0267210, DDB_G0275867, rpa5, DDB_G0286523, DDB_G0291217, apnA, H4a, recA, DDB_G0294288, hbx7, polZ, rcdK,
rpb1, rpc2, DDB_G0280797, xrcc4, DDB_G0273611, DDB_G0286613, DDB_G0275335, rbbB, DDB_G0272554, orcF, mybE, rpc4, H3v2, DDB_G0290591, rpb6, hbx4, srfB, apeA, DDB_G0267294, DDB_G0267304, DDB_G0267236, polD1, DDB_G0267326, rpa49, top2mt,
DDB_G0284063, DDB_G0284871, warA, DDB_G0288089, xrcc3, rfc5, polB, rpa1, rpb2, DDB_G0276881, DDB_G0278587, mcm4, DDB_G0280913, DDB_G0267178, hbx6, rpb5, hbx5-2, dstD, DDB_G0294310, DDB_G0293918, ku70, DDB_G0267342, adprt1A, cinD-2, H2Av2,
DDB_G0286135, mcm7, polA1, DDB_G0295789, H3b, apnB, cinD-1, DDB_G0267258, DDB_G0286219, ssrp1, DDB_G0278111, DDB_G0267188, tbpA, DDB_G0273139, adprt1B, H2AZ, DDB_G0284139, H3c, orcC, top3, lig3, DDB_G0283189, DDB_G0271732, exo1, hbx14,
DDB_G0294280, DDB_G0267296, rrpC, mus81, DDB_G0267638, orcD, hbx2, polA, spt6, polD2, DDB_G0267248, srfD, DDB_G0270054, H1, rfc2, srfA, H2AX, DDB_G0284175, H3v1, DDB_G0271272, top1, DDB_G0282679, DDB_G0274901, rpb12, rrpA,
DDB_G0293934, DDB_G0278221, H4b, hbx13, mcm8, DDB_G0272158, rpb10

Genes annotated directly: enables, IBA (17):
- DDB_G0267556 (CHR group protein)
- DDB_G0268982 (hypothetical protein)
- DDB_G0272460 (hypothetical protein)
- DDB_G0272758 (AAA ATPase domain-containing protein)
- DDB_G0275433 (hypothetical protein)
- DDB_G0279179 (hypothetical protein)
- DDB_G0279223 (OB fold-containing protein, nucleic acid binding)
- DDB_G0280705 (CHR group protein)
- DDB_G0281907 (hypothetical protein)
- DDB_G0282711 (PHD zinc finger-containing protein)
- DDB_G0284171 (CHR group protein)
- DDB_G0287103 (timeless family protein)
- DDB_G0293012 (CHR group protein)
- H2Bv2 (histone H2B domain-containing protein)
- lin9 (RmlC-like cupin family protein)
- smc1 (structural maintenance of chromosome protein)
- taf12 (TFIID subunit)

Genes annotated directly: enables, IEA; ISS (5):
- nfyA (hypothetical protein)
- DDB_G0284507 (hypothetical protein)
- top2 (DNA topoisomerase II)
- repG (flap structure specific endonuclease 1)
- DDB_G0285287 (hypothetical protein)

Genes annotated directly: enables, IEA; IBA (6):
DDB_G0275333, DDB_G0293562, H2Bv1, H2Bv3, isw, rfc1

Further genes annotated to more specific terms (170):
hspC, smc6, ybl1, gtaM, DDB_G0288215, mlh3, bzpM, gtaO, DDB_G0270046, cudA, DDB_G0268506, DDB_G0289039, gtaK, cdc45, dimA, DDB_G0278247, DDB_G0288725, DDB_G0270384, orcA, dimB, fthS, DDB_G0281165, mybN, gtf2b, DDB_G0273231,
DDB_G0293414, tfdp2, mybQ, bzpP, DDB_G0293478, stkA, DDB_G0279243, E2F, DDB_G0274399, trfA, DDB_G0279501, DDB_G0291466, smc3, bzpL, ogg1, DDB_G0287317, rcbA, DDB_G0284731, rpb7, DDB_G0293830, DDB_G0268660, DDB_G0293846, bzpS, DDB_G0284441, DG1062,
DDB_G0278063, mybAA, msh4, bzpC, nfyC-1, rad18, DDB_G0289529, DDB_G0294290, bzpF, DDB_G0279863, DDB_G0286375, DDB_G0274965, DG1080, suvA, DDB_G0284091, mlh1, comH, DDB_G0269936, DDB_G0268866, DDB_G0269692, ercc1, msh6, bzpN, dclre1, gtr1,
DDB_G0267532, jcdH, DDB_G0288913, msh2, DDB_G0273679, gtaY, gtaI, DDB_G0284785, gtaH, DDB_G0290073, orcB, DDB_G0279565, DDB_G0273125, gtaR, gtaW, msh3, bzpI, gtaD, DDB_G0280261, gtf2a1, rblA, taf2, DDB_G0286447, bdp1, rad50,
DDB_G0279767, DDB_G0285243, DDB_G0275983, gtaT, gtaN, mybC, bzpQ, DDB_G0271838, DDB_G0284837, mnd1, DDB_G0291904, msh5, gtaU, DDB_G0274195, DDB_G0284241, nfyC-2, DDB_G0272839, DDB_G0273869, gtaP, bzpR, gtaQ, brf1, DDB_G0283945, drap1, DDB_G0277307,
DDB_G0283687, DDB_G0293590, DDB_G0290947, pwp1, DDB_G0274687, DDB_G0289713, mybL, gtaF, bzpO, gtaC, DDB_G0287071, DDB_G0269816, xrcc1, msh1, smc5, DDB_G0283201, DDB_G0271754, rfa1, DDB_G0293300, DDB_G0292990, rpc3, hop2, DDB_G0275091, DDB_G0291342, orcE,
DDB_G0279761, DDB_G0270760, DDB_G0270410, DDB_G0269842, DDB_G0268914, tcea1, DDB_G0270306, gtaL, DDB_G0268662, gtaG, bzpK, DDB_G0274953, mtmr15, DDB_G0268924, gtaJ, gtaX, bzpD, xrcc2, gtaE, MYH

Identifier: GO:0003677
Parent terms: is a nucleic acid binding
Child terms with annotated genes: DNA secondary structure binding (5); bent DNA binding (1); damaged DNA binding (17); double-stranded DNA binding (137); single-stranded DNA binding (45); chromatin DNA binding (5); sequence-specific DNA binding (160); DNA end binding (1); G-quadruplex DNA binding (1); flap-structured DNA binding (1)
